primary coenzyme Q10 deficiency 8
Mus musculus, Alliance of Genome Resources disease annotations

A primary coenzyme Q10 deficiency that has material basis in an autosomal recessive mutation of the COQ7 gene on chromosome 16p12.3.

Identifier: DOID:0070245
Synonyms: coenzyme Q10 deficiency-8; COQ10D8
Parent terms: is a coenzyme Q10 deficiency disease
Evidence codes: IEA electronic annotation

Associated genes (1):
- Coq7 (demethyl-Q 7): implicated via orthology, IEA based on CAT5 (Sce), COQ7 (Hsa)
